Organism: Homo sapiens
Source: ChEA3 tissue library, pancreas
Content: genes co-expressed with the factor in samples of this tissue

Co-expressed genes (300):
ZNF322 DCUN1D4 CCDC121 POLR3B ZNF260 TRMT10A FAM120B ZNF253 GTF2A1 ZFP62 SIKE1 DCAF17 TCAIM FIG4 TRIM23 HADHB ZBED8L ZNF81 ZNF45 BBS7 LYSMD3 EIF4E2 UBA3 MED23 SMARCAD1
C3orf38 BBS10 BLOC1S5 RP11-453E17.3 TMLHE BTRC DCAF6 ZMYM4 ATF2 RIC8B PDCL FPGT NFXL1 SNX2 ZNF615 EHHADH CREB1 ZSCAN20 RP11-113D6.10 C5orf24 PLRG1 CCDC117 ZSCAN23 AGL FBXO38
MFAP3 SOCS4 HELQ UGP2 ZNF14 PIGN TRMT1L COPB2 ZNF510 ZNF222 ZFX SMG8 RP11-835E18.4 PUM1 ZNF79 CRNKL1 ZNF449 ZNF613 OBI1 PI4K2B G3BP2 WDR48 ATG4A GABPA ATP7A
BBS9 ZNF879 YTHDF3 TXNDC16 PAPOLG METTL14 ZNF614 MIS12 PIGCP1 ZNF184 ZFP1 ZNF132 TMTC3 HDHD2 LARP4 HDX ELMOD2 PPP4R3B RPRD1A RBM18 MIOS MAP2K4 WDCP HADHA SACM1L
TRIM32 TBC1D23 METTL4 FNBP1L SNRNP48 AP5M1 ZNF836 ZFYVE16 PIK3CA GMCL1 CEPT1 MMUT ZNF227 LMAN2L MAN2A1 APPL1 ZNF235 ZDHHC21 USP32 LONRF1 DNAJB4 SOAT1 GTF2E1 CRKL SPAST
HSDL2 THRAP3 G3BP1 ALS2 TRMT61B MSL2 EXOC5 TAF13 RNF14 LDAH TRAPPC8 CARNMT1 ZNF559-ZNF177 ZNF17 ZNF610 TBCEL UFSP2 HIF1AN ZNF189 NAA35 RPL23AP53 USO1 BTD SLC30A6 FBXL4
RAPGEF6 GDI2 RAD17 TOP2B HSD17B4 GIN1 ZNF143 ZSCAN21 ZKSCAN4 ZNF180 SMAD5 CDC40 ACTR8 DYNC1LI1 MBLAC2 EXOC2 DDX6 SRBD1 CERT1 RP11-717K11.2 TSLIG3A ABHD17B HSDL1 ZNF354C UBA6
PEX19 RABEP1 TVP23C-CDRT4 SCYL2 GOSR2 ELP3 MEX3C CDC73 ZBED8 RP11-366M4.11 CSTF2T ZNF699 KLHL12 ZMAT2 INTS2 ZNF607 THNSL1 ARL6 LTN1 RPL7A TMX2P1 GXYLT1 ARNT LMBR1 SEPTIN2
ZNF845 ADPRM AP3M1 PANK3 NFYA UBTD2 ASXL2 TASOR DCUN1D1 DDX20 WDR47 MANEA ZNF512 ZNF561 EPS15 JADE3 TENT4B ZNF41 MTREX ZNF582 PCYOX1 ZNF654 MAPK1 FBXO30 RPS6KC1
TRAPPC11 RC3H2 ZNF181 ZNF416 NUP58 NUP133 TDRD7 RAP2A RAP1GDS1 ZNF616 SPTLC1 PTCHD3P1 MAP3K7 RCBTB1 FXR1 ABCD3 MTF1 CEP120 TRMT5 AQP4 AGGF1 XPO7 RBAK BBS12 TMEM170B
DPH3 LEO1 AGO1 ZNF709 SLC9A6 POT1 CNOT8 ZBTB6 ENOX2 ATPSCKMT EIF3E RAB3GAP2 TMEM167A ZNF816 PCTP PSMD5 RIMOC1 SMARCA5 PAPOLA RABL3 MFSD8 VPS41 ZNF770 RFESD GTF2H1
ZNF597 INTS12 XRN2 POLR2B ARK2N ZNF420 ZNF84 GPRASP3 RIC1 PUM2 LRP6 TASP1 SPIN3 SP3 AGPS WDR5B KLHL7 PIKFYVE PLAA GOPC ZNF443 TRAPPC13 EXOC6B ZBTB14 WASHC4

Transcription factor: ZNF852 (zinc finger protein 852)
